Set: subarachnoid hemorrhage
Species: Homo sapiens
Database: Harmonizome dataset GAD Gene-Disease Associations
Description: Hemorrhage occurring between the arachnoid mater and the pia mater. (Human Phenotype Ontology, HP_0002138)
Set type: disease
Association: gene-disease associations curated from genetic association studies
Measurement: genetic association by data aggregation from genome-wide association and other genetic association studies

Genes (12):
- BDNF (brain derived neurotrophic factor)
- IL1A (interleukin 1 alpha)
- IL6 (interleukin 6)
- SERPINA3 (serpin family A member 3)
- TNF (tumor necrosis factor)
- ITGB3 (integrin subunit beta 3)
- IGF1 (insulin like growth factor 1)
- ELN (elastin)
- IL1B (interleukin 1 beta)
- IL1RN (interleukin 1 receptor antagonist)
- APOE (apolipoprotein E)
- NOS3 (nitric oxide synthase 3)
